# fibronectin binding

Organism: Xenopus tropicalis
Source: Gene Ontology annotations
Aspect: molecular function
Evidence codes: IBA biological aspect of ancestor

Binding to a fibronectin, a group of related adhesive glycoproteins of high molecular weight found on the surface of animal cells, connective tissue matrices, and in extracellular fluids.

Genes annotated directly (3):
- itgb1 (integrin subunit beta 1): enables, IBA
- igfbp5 (insulin like growth factor binding protein 5): enables, IBA
- itgb3 (integrin subunit beta 3): enables, IBA

Identifier: GO:0001968
Parent terms: is a protein binding
